Compound: CYTARABINE
Species: Homo sapiens
Database: DGIdb

Targets (81):
- ABCC3 (ATP binding cassette subfamily C member 3): PharmGKB
- ABCC4 (ATP binding cassette subfamily C member 4 (PEL blood group)): PharmGKB
- ADH1A (alcohol dehydrogenase 1A (class I), alpha polypeptide): PharmGKB
- ALK (ALK receptor tyrosine kinase): JAX-CKB
- ATF5 (activating transcription factor 5): PharmGKB
- BIRC5 (baculoviral IAP repeat containing 5): NCI
- BMP7 (bone morphogenetic protein 7): PharmGKB
- BRD10 (bromodomain containing 10): PharmGKB
- CBR3 (carbonyl reductase 3): PharmGKB
- CCND1 (cyclin D1): NCI
- CDA (cytidine deaminase): NCI
- CPT1A (carnitine palmitoyltransferase 1A): PharmGKB
- CSF2 (colony stimulating factor 2): NCI
- CYP1A2 (cytochrome P450 family 1 subfamily A member 2): DTC
- CYP2C19 (cytochrome P450 family 2 subfamily C member 19): DTC
- CYP2C9 (cytochrome P450 family 2 subfamily C member 9): DTC
- CYP2D6 (cytochrome P450 family 2 subfamily D member 6 (gene/pseudogene)): DTC
- CYP2E1 (cytochrome P450 family 2 subfamily E member 1): PharmGKB
- CYP3A4 (cytochrome P450 family 3 subfamily A member 4): DTC
- DOK5 (docking protein 5): PharmGKB
- EHMT2 (euchromatic histone lysine methyltransferase 2): DTC
- FCGR3A (Fc gamma receptor IIIa): NCI
- FCGR3B (Fc gamma receptor IIIb): NCI
- FLT3 (fms related receptor tyrosine kinase 3): JAX-CKB
- GATA3 (GATA binding protein 3): PharmGKB
- GSTP1 (glutathione S-transferase pi 1): NCI
- HSPA4 (heat shock protein family A (Hsp70) member 4): NCI
- IDH1 (isocitrate dehydrogenase (NADP(+)) 1): JAX-CKB
- IDH2 (isocitrate dehydrogenase (NADP(+)) 2): JAX-CKB
- IGHMBP2 (immunoglobulin mu DNA binding protein 2): PharmGKB
- IKZF1 (IKAROS family zinc finger 1): CIViC
- IL1B (interleukin 1 beta): NCI
- ITGAV (integrin subunit alpha V): NCI
- KIT (KIT proto-oncogene, receptor tyrosine kinase): JAX-CKB
- KMT2A (lysine methyltransferase 2A): JAX-CKB
- LINC00251 (long independently transcribed non-coding RNA 251): PharmGKB
- MAGEA1 (MAGE family member A1): NCI
- MED12L (mediator complex subunit 12L): PharmGKB
- MIR3117 (microRNA 3117): PharmGKB
- MIR4268 (microRNA 4268): PharmGKB
- MSH2 (mutS homolog 2): JAX-CKB
- NCOA3 (nuclear receptor coactivator 3): DTC
- NOS3 (nitric oxide synthase 3): PharmGKB
- NQO1 (NAD(P)H quinone dehydrogenase 1): PharmGKB
- NQO2 (N-ribosyldihydronicotinamide:quinone dehydrogenase 2): PharmGKB
- NRAS (NRAS proto-oncogene, GTPase): NCI
- NRG1 (neuregulin 1): NCI
- NT5C2 (5'-nucleotidase, cytosolic II): PharmGKB
- NT5C3A (5'-nucleotidase, cytosolic IIIA): PharmGKB
- NTRK1 (neurotrophic receptor tyrosine kinase 1): NCI
- P2RY12 (purinergic receptor P2Y12): PharmGKB
- PNPLA3 (patatin like domain 3, 1-acylglycerol-3-phosphate O-acyltransferase): PharmGKB
- POLA1 (DNA polymerase alpha 1, catalytic subunit): inhibitor; ChEMBL
- POLA2 (DNA polymerase alpha 2, accessory subunit): inhibitor; ChEMBL
- POLB (DNA polymerase beta): TEND, TdgClinicalTrial
- POLD1 (DNA polymerase delta 1, catalytic subunit): inhibitor; ChEMBL
- POLD2 (DNA polymerase delta 2, accessory subunit): inhibitor; ChEMBL
- POLD3 (DNA polymerase delta 3, accessory subunit): inhibitor; ChEMBL
- POLD4 (DNA polymerase delta 4, accessory subunit): inhibitor; ChEMBL
- POLE (DNA polymerase epsilon, catalytic subunit): inhibitor; ChEMBL
- POLE2 (DNA polymerase epsilon 2, accessory subunit): inhibitor; ChEMBL
- POLE3 (DNA polymerase epsilon 3, accessory subunit): inhibitor; ChEMBL
- PRIM1 (DNA primase subunit 1): inhibitor; ChEMBL
- PRIM2 (DNA primase subunit 2): inhibitor; ChEMBL
- RRM1 (ribonucleotide reductase catalytic subunit M1): PharmGKB
- RRM2 (ribonucleotide reductase regulatory subunit M2): PharmGKB
- RRM2B (ribonucleotide reductase regulatory TP53 inducible subunit M2B): PharmGKB
- RUNX1 (RUNX family transcription factor 1): CIViC
- SLC22A12 (solute carrier family 22 member 12): PharmGKB
- SLC29A1 (solute carrier family 29 member 1 (Augustine blood group)): NCI
- SLCO1B1 (solute carrier organic anion transporter family member 1B1): PharmGKB
- SULT2B1 (sulfotransferase family 2B member 1): PharmGKB
- TP53 (tumor protein p53): JAX-CKB
- TP73 (tumor protein p73): NCI
- TPMT (thiopurine S-methyltransferase): PharmGKB
- TYMS (thymidylate synthetase): PharmGKB
- TYMSOS (TYMS opposite strand RNA): PharmGKB
- UGT1A1 (UDP glucuronosyltransferase family 1 member A1): PharmGKB
- VDR (vitamin D receptor): NCI
- WT1 (WT1 transcription factor): CIViC
- XIAP (X-linked inhibitor of apoptosis): NCI
